PE(18:1(11Z)/20:3(8Z,11Z,14Z))
Homo sapiens, Harmonizome dataset HMDB Metabolites of Enzymes

Link: http://www.hmdb.ca/metabolites/HMDB09035
Set type: metabolite
Association: protein-metabolite associations by manual literature curation
Measurement: association by literature curation

Genes (42):
ABHD4, ATP10A, ATP10B, ATP10D, ATP11A, ATP11B, ATP11C, ATP8A1, ATP8A2, ATP8B1, ATP8B2, ATP8B3, ATP8B4, ATP9A, CEPT1, NAPEPLD, PEBP1, PEBP4, PEMT, PISD, PLA2G10, PLA2G12B, PLA2G1B, PLA2G2D, PLA2G2E,
PLA2G2F, PLA2G3, PLA2G4A, PLA2G4B, PLA2G5, PLA2G6, PLD1, PLD2, PLD3, PLD4, PLSCR1, PLSCR2, PLSCR3, PLSCR4, PLSCR5, PLTP, SELENOI
